Gene set: CDH3
Species: Homo sapiens
Database: Harmonizome dataset MSigDB Cancer Gene Co-expression Modules
Description: cadherin 3, type 1, P-cadherin (placental). This gene is a classical cadherin from the cadherin superfamily. The encoded protein is a calcium-dependent cell-cell adhesion glycoprotein comprised of five extracellular cadherin repeats, a transmembrane region and a highly conserved cytoplasmic tail. This gene is located in a six-cadherin cluster in a region on the long arm of chromosome 16 that is involved in loss of heterozygosity events in breast and prostate cancer. In addition, aberrant expression of this protein is observed in cervical adenocarcinomas. Mutations in this gene have been associated with congential hypotrichosis with juvenile macular dystrophy. [provided by RefSeq, Jul 2008] (NCBI Entrez Gene Database, 1001)
Link: http://www.broadinstitute.org/gsea/msigdb/cards/GNF2_CDH3
Set type: co-expressed gene
Association: gene-gene associations by co-expression of genes across collections of microarray samples
Measurement: gene expression by microarray or RNA-seq

Genes (27):
AHNAK2, ALDH1A3, AMIGO2, ANXA3, ANXA8, AREG, CDH3, CLCA2, COL17A1, F3, FERMT1, FGFBP1, GJB3, GJB5, GPR87, KRT17, KRT19, LAMA3, LAMB3, LAMC2, PTHLH, S100A14, S100A2, SERPINB5, SFN,
TP63, UPP1
